Organism: Homo sapiens
Source: Harmonizome dataset NURSA Protein Complexes
Set type: protein complex
Association: protein-protein complex associations by identification of protein in complex recovered using IP-MS
Measurement: protein complex by immuno-precipitation followed by mass spectrometry

Genes (100):
- FLNA (filamin A)
- ELOC (elongin C)
- RRBP1 (ribosome binding protein 1)
- MTHFD2 (methylenetetrahydrofolate dehydrogenase (NADP+ dependent) 2, methenyltetrahydrofolate cyclohydrolase)
- PDHB (pyruvate dehydrogenase E1 subunit beta)
- SMNDC1 (survival motor neuron domain containing 1)
- HSPA8 (heat shock protein family A (Hsp70) member 8)
- USP15 (ubiquitin specific peptidase 15)
- ATP5F1B (ATP synthase F1 subunit beta)
- FAM89A (family with sequence similarity 89 member A)
- PSMD3 (proteasome 26S subunit, non-ATPase 3)
- PYM1 (PYM1 exon junction complex associated factor)
- ATP5F1A (ATP synthase F1 subunit alpha)
- HADH (hydroxyacyl-CoA dehydrogenase)
- DNAH10 (dynein axonemal heavy chain 10)
- LSM2 (LSM2 homolog, U6 small nuclear RNA and mRNA degradation associated)
- DYNC2I1 (dynein 2 intermediate chain 1)
- DLAT (dihydrolipoamide S-acetyltransferase)
- HNRNPU (heterogeneous nuclear ribonucleoprotein U)
- SNRNP200 (small nuclear ribonucleoprotein U5 subunit 200)
- DBT (dihydrolipoamide branched chain transacylase E2)
- HSP90AA1 (heat shock protein 90 alpha family class A member 1)
- TOP2A (DNA topoisomerase II alpha)
- TNFRSF4 (TNF receptor superfamily member 4)
- ACTC1 (actin alpha cardiac muscle 1)
- PRPF31 (pre-mRNA processing factor 31)
- USP4 (ubiquitin specific peptidase 4)
- ACTG1 (actin gamma 1)
- USP7 (ubiquitin specific peptidase 7)
- PCMTD2 (protein-L-isoaspartate (D-aspartate) O-methyltransferase domain containing 2)
- NRG2 (neuregulin 2)
- HSPA1L (heat shock protein family A (Hsp70) member 1 like)
- ANKRD62 (ankyrin repeat domain 62)
- FLNB (filamin B)
- SSB (small RNA binding exonuclease protection factor La)
- GLUL (glutamate-ammonia ligase)
- RPIA (ribose 5-phosphate isomerase A)
- OGDH (oxoglutarate dehydrogenase)
- HNRNPA2B1 (heterogeneous nuclear ribonucleoprotein A2/B1)
- HSPA9 (heat shock protein family A (Hsp70) member 9)
- HSP90AB1 (heat shock protein 90 alpha family class B member 1)
- DLST (dihydrolipoamide S-succinyltransferase)
- CUL7 (cullin 7)
- LSM8 (LSM8 homolog, U6 small nuclear RNA associated)
- IRS2 (insulin receptor substrate 2)
- DDX5 (DEAD-box helicase 5)
- SART3 (spliceosome associated factor 3, U4/U6 recycling protein)
- G3BP1 (G3BP stress granule assembly factor 1)
- ELOB (elongin B)
- STRN3 (striatin 3)
- RPL24 (ribosomal protein L24)
- LSM3 (LSM3 homolog, U6 small nuclear RNA and mRNA degradation associated)
- HNRNPA1 (heterogeneous nuclear ribonucleoprotein A1)
- TPR (translocated promoter region, nuclear basket protein)
- G3BP2 (G3BP stress granule assembly factor 2)
- USP24 (ubiquitin specific peptidase 24)
- SNRPD3 (small nuclear ribonucleoprotein D3 polypeptide)
- TRIM21 (tripartite motif containing 21)
- PRPF4 (pre-mRNA splicing tri-snRNP complex factor PRPF4)
- TUT1 (terminal uridylyl transferase 1, U6 snRNA-specific)
- HSPB1 (heat shock protein family B (small) member 1)
- USP11 (ubiquitin specific peptidase 11)
- THSD7A (thrombospondin type 1 domain containing 7A)
- HSPD1 (heat shock protein family D (Hsp60) member 1)
- PSMD11 (proteasome 26S subunit, non-ATPase 11)
- PRPF3 (pre-mRNA processing factor 3)
- FAM27E2 (family with sequence similarity 27 member E2)
- PRKAA1 (protein kinase AMP-activated catalytic subunit alpha 1)
- CUL9 (cullin 9)
- DDB1 (damage specific DNA binding protein 1)
- KIF15 (kinesin family member 15)
- PRDX1 (peroxiredoxin 1)
- FSIP1 (fibrous sheath interacting protein 1)
- CHTOP (chromatin target of PRMT1)
- AKAP11 (A-kinase anchoring protein 11)
- EPRS1 (glutamyl-prolyl-tRNA synthetase 1)
- TCOF1 (treacle ribosome biogenesis factor 1)
- CAPRIN1 (cell cycle associated protein 1)
- YBX1 (Y-box binding protein 1)
- KPNA2 (karyopherin subunit alpha 2)
- ALYREF (Aly/REF export factor)
- HSPA5 (heat shock protein family A (Hsp70) member 5)
- PCMTD1 (protein-L-isoaspartate (D-aspartate) O-methyltransferase domain containing 1)
- MCCC2 (methylcrotonyl-CoA carboxylase subunit 2)
- MAP4 (microtubule associated protein 4)
- LMNA (lamin A/C)
- GOLGA2 (golgin A2)
- ALDH18A1 (aldehyde dehydrogenase 18 family member A1)
- DDX17 (DEAD-box helicase 17)
- CCAR2 (cell cycle and apoptosis regulator 2)
- PSMD2 (proteasome 26S subunit ubiquitin receptor, non-ATPase 2)
- NONO (non-POU domain containing octamer binding)
- LARS1 (leucyl-tRNA synthetase 1)
- GRAMD2A (GRAM domain containing 2A)
- SFPQ (splicing factor proline and glutamine rich)
- HECTD1 (HECT domain E3 ubiquitin protein ligase 1)
- NT5C1B (5'-nucleotidase, cytosolic IB)
- HSPA1B (heat shock protein family A (Hsp70) member 1B)
- DHX9 (DExH-box helicase 9)
- HNRNPD (heterogeneous nuclear ribonucleoprotein D)

Set: BL4004 (USP15)
